# arginyl-tRNA--protein transferase activity

Organism: Canis lupus familiaris
Source: Gene Ontology annotations
Aspect: molecular function
Evidence codes: IBA biological aspect of ancestor; IEA electronic annotation

Catalysis of the reaction: an N-terminal L-alpha-aminoacyl-[protein] + L-arginyl-tRNA(Arg) = H+ + N-terminal L-arginyl-L-amino acid-[protein] + tRNA(Arg).

Genes annotated directly (1):
- ATE1 (arginyltransferase 1): enables, IEA; IBA

Identifier: GO:0004057
Synonyms: arginyl-tRNA protein transferase activity
Parent terms: is a aminoacyltransferase activity; is a catalytic activity, acting on a protein; is a catalytic activity, acting on a tRNA
